Organism: Homo sapiens
Source: ChEA3 tissue library, circulatory
Content: genes co-expressed with the factor in samples of this tissue

Co-expressed genes (300):
NPFFR1, GPLD1, SLC24A4, FRRS1L, CA5A, RP11-111M22.2, ZNF493, TOGARAM2, MDM4, RSKR, CTC-281F24.3, LRRC74B, CYP3A5, SAG, MCF2L2, PGBD4, KIF6, ZNF891, ZNF382, PIAS2, GIPR, NANOG, FBXO48, SEPTIN14, ZNF556,
GPR83, EML6, KIR3DX1, SUZ12P1, ZNF665, METTL21A, C5AR2, RP11-10O17.1, C16orf54, OPRD1, ANKS4B, HYKK, ZNF660, AC010287.1, TMEM266, RP11-307A17.2, ZNF674, C12orf60, ETNK1, ZNF713, FAM221A, CA5B, ZNF345, CTCFL, HLA-DQA1,
WDR31, RP11-231P20.2, TMC4, ZNF566, FOXL2NB, CATSPER2, TNRC6B, RC3H1, FZD3, SCIN, ARIH1, KLHL33, CHRNA7, KCNA7, CFAP97D1, SLC14A2, C3orf70, GPM6B, RP5-1198O20.5, ADGRF1, CYP1A2, ZNF383, CDC20B, MAP3K13, SLC4A5,
CEP43, RIC3, ZBTB8B, SH2D3A, ZNF826P, SPN, SEC14L6, TRIM72, ZNF527, PRDM7, PCBD2, DMAC2L, FAM227A, PLA2G2D, ZNF101, RNF157, RNASEH2B, TFAP4, PTCHD1, CNOT2, BACH2, CDKL1, ATP1B2, MAS1, TTYH1,
ZNF969P, SDK2, ZBP1, ZNF385D, ZNF835, PLA2G4D, CFAP68, DENND2C, LILRA2, GSTO2, RP11-1016B18.1, TRAPPC2, TCF23, AC007040.11, CHST12, RP11-762H8.2, ZNF662, TRIM73, VASH2, SFI1, RHD, VENTX, NUGGC, FBXO27, TMEM236,
ETFBKMT, GDAP2, SLC35E3, RO60, CCR4, CHDH, TMEM33, ATAD5, MMS22L, SLC30A4, SFXN2, HCAR1, TRMT9B, HYCC2, MACC1, ADCY2, GCNT3, CYP4F8, ZNF121, TMEM144, AP003068.18, RP4-701O16.5, TCEANC, YWHAQP5, FBXL20,
PDE6A, SLC30A2, PDE1B, C3orf62, ABHD18, ASB3, ESR2, ZC3H12D, SPIB, TSLIG3C, UQCRHL, AC000367.1, ZKSCAN3, ZBTB20, ERBB3, PTGES3L, ZNF568, ZNF611, ACSF3, MARVELD3, ST8SIA1, WDR93, AKAP5, ILDR2, ASPA,
SRARP, SLC27A5, PCDHGA8, SEC14L5, GREB1, TRIM13, TRIM38, PSD4, UPB1, CRPPA, ACVR2B, FOXN2, PTBP2, RFTN2, EIF4E, PLXDC1, GANC, CDH7, ZNF66, BCORP1, ZNF268, PPM1K, ZNF385C, ADGRD2, SMYD4,
ALG14, RPS6KA5, CSMD3, MYO15A, C15orf40, ZCCHC8, ATXN3, DR1, RYR3, RNF149, CROCCP3, NOVA1, ZNF540, NAPG, EXOSC6, NAALADL2, MOGAT3, GPR85, PAPOLG, AC073065.3, TSPAN19, FOXP2, NCOA1, THAP5, NT5DC3,
RASGEF1B, AP4S1, SRGAP1, RP11-687F6.4, CAMK1D, A1BG, ZNF37BP, PATL2, ARL17B, BDH1, ZFAND4, MRPL42, ABHD1, ZNF200, C1orf167, SSTR2, HSPBAP1, PXYLP1, RP11-484L7.1, BSPRY, KLRK1, LRRC19, MEFV, ZNF169, NCMAP,
ONECUT3, FCAR, CNR2, TLK1, RIMS2, MDS2, AC156455.2, CACNA1A, VWA5B1, MEIOC, ZBTB8A, ZNF284, SPATA17, GLB1L3, LGI1, RP11-586D19.1, SRGAP3, RP11-286N22.8, MLANA, ZNF396, CA14, TYW5, CFAP251, GRAMD4P3, CTD-2521M24.4,
SLC15A1, RREB1, CCDC38, CLEC7A, RP11-58E21.1, TTC39B, GVQW1, SLC36A2, SAR1B, SNX27, GTF2IRD2, CA6, STAC2, RASSF6, STXBP4, WDR17, TMEM41B, MYCBPAP, EFCAB11, METTL8, GABRG3, WFDC1, KCNJ14, ACKR2, MIR9-1HG

Transcription factor: ZNF273 (zinc finger protein 273)
